Gene set: GOCC_MHC_PROTEIN_COMPLEX
Species: Homo sapiens
Database: MSigDB 2026.2.Hs, GO cellular component
Description: MHC protein complex
Exact source: GO:0042611

Members (23):
- B2M (beta-2-microglobulin)
- CD74 (CD74 molecule)
- HLA-A (major histocompatibility complex, class I, A)
- HLA-B (major histocompatibility complex, class I, B)
- HLA-C (major histocompatibility complex, class I, C)
- HLA-DMA (major histocompatibility complex, class II, DM alpha)
- HLA-DMB (major histocompatibility complex, class II, DM beta)
- HLA-DOA (major histocompatibility complex, class II, DO alpha)
- HLA-DOB (major histocompatibility complex, class II, DO beta)
- HLA-DPA1 (major histocompatibility complex, class II, DP alpha 1)
- HLA-DPB1 (major histocompatibility complex, class II, DP beta 1)
- HLA-DQA1 (major histocompatibility complex, class II, DQ alpha 1)
- HLA-DQA2 (major histocompatibility complex, class II, DQ alpha 2)
- HLA-DQB1 (major histocompatibility complex, class II, DQ beta 1)
- HLA-DQB2 (major histocompatibility complex, class II, DQ beta 2)
- HLA-DRA (major histocompatibility complex, class II, DR alpha)
- HLA-DRB1 (major histocompatibility complex, class II, DR beta 1)
- HLA-DRB3 (major histocompatibility complex, class II, DR beta 3)
- HLA-DRB4 (major histocompatibility complex, class II, DR beta 4)
- HLA-DRB5 (major histocompatibility complex, class II, DR beta 5)
- HLA-E (major histocompatibility complex, class I, E)
- HLA-F (major histocompatibility complex, class I, F)
- HLA-G (major histocompatibility complex, class I, G)
